Structure: nerves of urogenital sinus
Species: Mus musculus
Database: Alliance of Genome Resources curated wild-type expression
Identifier: EMAPA:31533
Parent terms: part of urogenital sinus
Child terms with annotated genes: pelvic ganglion (331); nerve of urogenital sinus (14)
Aspect: anatomical structure
Further genes annotated only to more specific terms: 316

Genes expressed here (15):
- Gap43 (growth associated protein 43): (TS21, RNA in situ)
- Kif5c (kinesin family member 5C): (TS21, RNA in situ)
- Ntrk3 (neurotrophic tyrosine kinase, receptor, type 3): (TS21, RNA in situ)
- Calcb (calcitonin-related polypeptide, beta): (TS21, RNA in situ)
- Zfp804a (zinc finger protein 804A): (TS21, RNA in situ)
- Slc10a4 (solute carrier family 10 (sodium/bile acid cotransporter family), member 4): (TS21, RNA in situ)
- Ascl1 (achaete-scute family bHLH transcription factor 1): (TS21, RNA in situ)
- Mapt (microtubule-associated protein tau): (TS21, RNA in situ)
- Vip (vasoactive intestinal polypeptide): (TS21, RNA in situ)
- Map1b (microtubule-associated protein 1B): (TS21, RNA in situ)
- Elavl4 (ELAV like RNA binding protein 4): (TS21, RNA in situ)
- Kcnk9 (potassium channel, subfamily K, member 9): (TS21, RNA in situ)
- Scn3b (sodium channel, voltage-gated, type III, beta): (TS21, RNA in situ)
- Rufy3 (RUN and FYVE domain containing 3): (TS21, RNA in situ)
- Dcx (doublecortin): (TS21, RNA in situ)
